comma-shaped body morphogenesis
Sus scrofa, Gene Ontology annotations

The process in which the comma-shaped body is generated and organized. The comma-shaped body is the precursor structure to the S-shaped body that contributes to the morphogenesis of the nephron.

Identifier: GO:0072049
Parent terms: is a anatomical structure morphogenesis; part of nephron morphogenesis
Aspect: biological process
Evidence codes: IEA electronic annotation

Genes annotated directly (3):
- HES1 (hes family bHLH transcription factor 1): involved in, IEA
- HES5 (hes family bHLH transcription factor 5): involved in, IEA
- LHX1 (LIM homeobox 1): involved in, IEA
